Organism: Mus musculus
Source: miEAA, miRTarBase mature

microRNAs (3):
mmu-miR-214-3p mmu-miR-758-3p mmu-miR-761

microRNA set: C330007P06Rik
